Disease: autosomal dominant limb-girdle muscular dystrophy type 1
Species: Homo sapiens
Database: Rat Genome Database disease ontology annotations
Description: An autosomal dominant limb-girdle muscular dystrophy that has material basis in heterozygous mutation in the DNAJB6 gene on chromosome 7q36.
Identifier: DOID:0110305
Synonyms: autosomal dominant limb-girdle muscular dystrophy 1; AUTOSOMAL DOMINANT LIMB-GIRDLE MUSCULAR DYSTROPHY TYPE 1D (DNAJB6); autosomal dominant limb-girdle muscular dystrophy type 1E; LGMD1D; LGMD1E; LGMDD1
Parent terms: is a autosomal dominant limb-girdle muscular dystrophy
Evidence codes: EXP inferred from experiment; IAGP association of genotype and phenotype

Genes annotated directly (1):
- DNAJB6 (DnaJ heat shock protein family (Hsp40) member B6): EXP from CTD; IAGP from ClinVar; IAGP from OMIM; 5 more
